TRAPPI protein complex
Aspergillus nidulans FGSC A4, Gene Ontology annotations

A complex that tethers COPII vesicles at ER-Golgi intermediate compartment. Its role in this part of the vesicular transport may start at the ER exit sites. Binds to a component of the COPII coat. In yeast it includes the following subunits: Bet3 (as homodimer), Bet5, Trs20, Trs23, Trs31, Trs33 which are regarded as the core subunits of all TRAPP complexes in yeast.

Identifier: GO:1990070
Synonyms: TRAPP core complex
Parent terms: is a TRAPP complex; part of endoplasmic reticulum-Golgi intermediate compartment
Aspect: cellular component
Evidence codes: IBA biological aspect of ancestor

Genes annotated directly (1):
- ANIA_06825 (TRAPP subunit TRS31): part of, IBA
